# amfetamine

Organism: Homo sapiens
Source: DrugCentral

Targets (7):
- ADRA1A (adrenoceptor alpha 1A): gpcr
- ADRA2A (adrenoceptor alpha 2A): gpcr
- CARTPT (CART prepropeptide): transcription factor
- SLC6A2 (solute carrier family 6 member 2): releasing agent; mechanism of action; transporter
- SLC6A3 (solute carrier family 6 member 3): releasing agent; mechanism of action; pKi 6.936; transporter
- SLC6A4 (solute carrier family 6 member 4): pKi 5.753; transporter
- TAAR1 (trace amine associated receptor 1): agonist; pEC50 6.222; gpcr
